Organism: Homo sapiens
Source: ChEA3 tissue library, lung
Content: genes co-expressed with the factor in samples of this tissue

Co-expressed genes (300):
HAVCR1, SRC, TM4SF20, GGT1, C2orf72, ARSL, TSKU, RHPN2, HCN2, GPX2, LHX8, A1CF, SEMA4G, ANXA4, GCNT3, SGK2, AKR1B10, PLCD3, CDH17, PGD, SNORC, GABRB3, DNAJC22, SLC23A1, SCARB1,
AKR1C3, MPST, ST6GAL2, ABCC3, PTGR1, F2, FBXO17, MYO1E, CA12, RP11-496I2.5, TBX18, F7, USH1C, HKDC1, DNM1, RTN4RL2, RP5-862P8.2, RP11-35N6.6, SLC17A1, FXYD2, CSGALNACT1, FA2H, HTR1D, AIFM2, PDE8A,
AKR1C2, IGF1R, F13B, KIAA0319, HNF4A, HHIPL2, BCO1, RP11-757O6.6, TRIM31, MYO1A, IRF2BP1, GRAMD1A, NHERF4, LGR4, BAAT, MISP, G6PD, TAS2R13, FYTTD1P1, SLC7A5, ABCC2, NRG4, MBTPS2, DOK4, COX4I1P2,
ANXA13, C11orf86, GLDC, RPS3P1, RP11-356M20.1, AC007387.2, RPL32P33, GLIS3, DEFB133, RP11-97F8.1, AC080002.1, RP11-585K6.2, ZNF736P1Y, KIF12, AC027612.1, SLC10A1, RPL23AP17, TRMT112P1, PTCHD3P2, BIRC7, CNNM1, RP11-407N17.3, RP11-113K21.1, ATP2A2, HSPE1P2,
RP11-485M7.1, RP5-882O7.1, RSPO3, RPL29P12, MMP24, PDLIM5, COQ8B, SLC5A11, XRCC6P1, CTD-2623N2.3, UGDH, SLC23A2, RP11-775L16.1, AKR1C4, SLC45A4, TMEM184A, TRIM16L, AC066692.3, KCTD15, NPY4R, TRIM16, MID1, CYP24A1, EPS8L3, SMCO1,
RP11-738O11.13, FADS2B, AC007325.1, AC007326.9, CPLX2, RPL23AP15, RPL23AP61, SLCO1B3, MS4A5, JAKMIP3, WDR72, APOH, AMIGO2, PPP2R2C, KAAG1, CH17-333M13.1, SLC35B4, BAIAP2L2, TMOD3, LLGL2, GGT8P, GSR, C5, CTD-2036J7.1, PECR,
HPD, EHBP1, SLC17A3, HGFAC, RP11-419L9.1, CH17-296N19.1, UNC119, RP11-298A10.1, ASIC3, RP5-1174J21.1, AL135787.1, CNTNAP3, AC131263.1, MTCL1, MAFK, SLC51B, SLC22A5, IGF2BP1, LTBR, RP11-385D13.1, GLI1, VTN, SLC3A2, ABCB6, CMIP,
FSCN2, PDE10A, RP11-114G11.3, AC004967.7, SDSL, CASTOR3P, PON2, RP11-357E16.1, LCE1A, B4GALT4, CPN1, WNK4, CACNG1, RP5-1028K7.3, NKAIN4, PDZD8, RDM1, RAB15, CDR2L, LRRC3, NR0B1, SLC7A11, ADAMTS10, BCAN, MTUS1,
SLC22A24, RARB, PTPRJ, ABCC1, NPY4R2, KRT8, CNTN1, TCEA1P3, LAIR2, CHST13, SRXN1, CYB5B, OFD1P6Y, AC073072.1, KRT18, DACT2, KCTD1, PDE3A, MAP7, KLF2P1, IGKV1D-42, DENND4C, MYRF, SNX18P13, SNX18P12,
UBE2Q2P2, NRCAM, OSGIN1, AC087163.2, KIFC3, VN1R48P, RP11-544A12.5, RP11-546B8.5, SLC16A4, CTD-3006G17.2, AKR1C1, PIGCP1, SLC16A13, PCSK9, RP11-1094M14.1, TCP11L1, MAP2K6, RP3-369A17.2, MKRN2OS, CNTNAP3P2, DCDC2, RP11-294C11.9, GLTPD2, AC073072.7, MUC13,
TKT, RP11-120J4.1, DUSP5, PLEKHA6, RIC8B, TUBGCP5, AL589743.1, LGSN, RP11-241F15.9, CYP4F3, CARD14, ANKRD18B, DHRSX, CIDEC, RP11-129B9.1, RP11-347C12.3, TM4SF5, KIAA1549, RP3-407E4.2, IGHVII-78-1, STRA6, NEK4P2, PRYP3, PAK4, EVX2,
RP11-548B3.3, C3P1, EEF1GP3, AR, FLVCR1, PCDHAC1, GRID1, ENTPD2, PDXK, RP11-218F4.2, RP11-156G14.6, RNF103, CDCA7, IL18, RMC1, RP11-501C14.7, HEATR5A, NCOA3, PAQR5, F5, PMP2, RPS8P6, ALDH1A1, BLVRB, NQO1

Transcription factor: HNF1A (HNF1 homeobox A)
